Organism: Schizosaccharomyces pombe
Source: Gene Ontology annotations
Aspect: cellular component
Evidence codes: IBA biological aspect of ancestor; IDA direct assay

Genes annotated directly (3):
- fsv1 (SNARE Stx8): is active in, IDA PMID:14575697
- ftp105 (Ubp5 interacting protein Ftp10): is active in, IBA
- sec72 (Sec7 domain-containing protein sec72): is active in, IDA PMID:18184749; IDA (existence overlaps mitotic interphase) PMID:18184749

GO term: Golgi trans cisterna
The Golgi cisterna farthest from the endoplasmic reticulum; the final processing compartment through which proteins pass before exiting the Golgi apparatus; the compartment in which N-linked protein glycosylation is completed.
Identifier: GO:0000138
Parent terms: is a Golgi cisterna
